Organism: Homo sapiens
Source: miEAA, NPInter mature

microRNAs (1):
- hsa-miR-186-3p

microRNA set: LLGL1
